Organism: Mus musculus
Source: Enrichr library Allen Brain Atlas
Set type: genes expressed above or below the brain average in a brain structure
Resource: http://www.brain-map.org/

Up-regulated or higher (301):
Rasgrp2, Kcnj2, Kcna4, Kcnip2, Thsd7a, Ctnna1, Rem2, KIAA1324, Cebpd, Sorbs1, Kcnj4, Frmd8, Tac1, Ccng2, Itpr1, Necab2, Clip4, Htr1b, Six3, Lrrk2, B3gnt2, Cbr3, Tmem88, Ppp1r16b, Flrt3,
Tyro3, Rps6ka5, Lca5, Sytl5, Klhl2, Tmod1, Gad2, Chst15, Erlin1, Otulinl, Hexb, Npy2r, Vrk1, Rgs7bp, Ppp1r1b, Nrg2, Sh2d5, Cuzd1, Pbx3, Kcnab1, Cyria, Actn1, Prkar2b, Mn1, Ppp1r2,
Gabrg3, Lingo3, Ca11, Dgat2, Pcdhga10, Dpy19l3, Chmp1b, Cnst, Arhgef9, Smad4, Rgs4, Gprin3, Strn, Cdk19, Acy1, Coch, Ppp1r7, Sertad4, Efs, Pde10a, Fgf14, Nup93, Arpp19, Smpd3, Egr3,
Id4, Pdyn, Zfyve28, Rnasel, ATP5J2-PTCD1, KIAA1211L, Ptpn5, Ppp4r4, Cacna2d3, St8sia3, Phactr1, Slc4a4, Myo1b, Dgkb, Nedd4l, Crybg3, Zswim6, Ippk, Akap1, Slk, Gabra4, Scube3, Fam110b, Gabrd, Grm3,
Slc2a12, Kdm3a, Scn4b, Adora2a, Ppp3ca, Sema5b, Dock10, Gpr88, Syt14, Rasd2, Fbxl16, Kcnq5, Rgs9, Ppp2r2a, Cetn2, Ddx5, Npas2, Dgki, Sipa1l1, Rragd, Tesc, Arl4d, Tle4, D5Ertd579e, Man1a,
Cacna1h, Srm, Nat14, Kazn, Shb, Cdhr3, Rasgef1a, Baiap2, Smarcd3, Slc41a1, Usp3, Ttyh1, Me2, KIAA1462, Slc6a6, Ivns1abp, MGC50722, Pdpk1, Gad1, Gucy1a1, Efhc2, Dgkh, Fam171a1, Wnt2, Pou3f4,
Wdr17, Prkcb, Drd1, Penk, Slc10a2, Cdc42ep3, Hpca, Dolpp1, Rgs20, Itga5, Ngef, E2f3, Phyhip, Plcl2, Dlgap3, Ptk2b, Caln1, Arf3, Stk26, Mchr1, Traip, Gpr6, Speg, Spry2, Oprk1,
Bcr, Dzip1l, Prkch, Inf2, Ntrk1, Filip1, Acvrl1, Pik3c2b, Osbpl8, Sh3rf2, Chst11, Cnot7, Rps6ka4, P4ha1, Tsen34, Rcn1, Rbfox1, Gpr155, Gcnt2, Cacng4, Spred1, Egr1, Wfs1, Emx2, Spock3,
Serpine2, OR11L1, Lhx6, Serpina9, Cap1, Pcp4, Tomm70a, Neto1, C2cd2l, Gpr149, Cnr1, Slc2a13, Foxo1, Otof, S100pbp, Tbc1d8, Sesn3, Usp28, Acvr1c, Plcb1, Tiam2, Arpp21, Rin1, Sox8, Gnb4,
Pde7b, Or8i2, Gsg1l, Rasgef1b, Nanos1, Pde8b, Kcna5, Arg2, Gripap1, Pard3, Spata13, Lmo2, Kcnk2, Smg5, Dach1, Rap2b, Tet1, Nts, Slc35d3, Tnfrsf8, Zdhhc14, Gpr83, Cpne5, Ryr1, Slc17a8,
Col6a1, Itgb1bp1, Ccm2, Pmepa1, Galnt13, Adcy5, Cyld, Cd4, Ppp1r9a, Dlx6, Ccnd2, Gng7, Tpst1, Meis2, Zfp385b, Sntg2, Lmo7, Ablim2, Ca12, Sun2, Dock4, Plekha5, Pttg1ip, Spata2l, Gnal,
Ric8b, Rgs2, Ppp2r5d, Doc2b, Bcl11b, Elmod1, Plxnd1, Ppp1ca, Plekhb1, Gnb5, F5, Plk2, Cep63, Drd2, Unc79, Egr4, Mme, Lpl, Rarb, Chrm4, Sumo3, Cacnb1, Alcam, Tacr1, C3ORF70,
Sowaha

Down-regulated or lower (300):
Lsamp Auh Kat8 Dgcr2 E4f1 Akr7a5 Zbtb24 Tulp4 Smyd2 Pla2g7 Snap29 Tcea3 Gmps Mast1 Pkd2l1 Prmt7 Clybl Ociad1 Plg Dtx1 Jag2 C2cd2 Lamtor2 Eif1b Atg2b
Poglut1 Pak1 Zfhx4 Mastl Dand5 Casp9 Sncg NAT6 Grip2 Zcchc2 Chst8 Wwox Slc38a12 Glrx Nrn1 Arid5b Zcchc17 Flnb Hdac7 Sarm1 Ets1 B3gat3 Cept1 Flt3 Nfatc2ip
Siglece Slc20a1 Tead1 Apba1 Adcyap1 Ppm1g Csdc2 Scand1 Carmil2 C16ORF13 Ntng1 Psmf1 Elp3 Cmtm4 Cdkl1 Galnt1 Ypel4 Cttn Bcl7b Acss2 Cars1 Slc6a9 Tsc22d4 Ghsr Adcy8
Adamts2 Tmed4 Mfsd12 Tymp Cds2 Dync1i1 Snx32 Marchf8 Prkar2a Sgo2a Mtch2 Dvl3 Pak4 Srp68 Tpra1 Snrpd3 Iqsec1 Eif3k Eif2ak1 Map2k3 Stxbp1 Ccdc136 Trim66 Cpne1 Mtss1
Tcp11l1 Cdkn1a Rxylt1 Arhgap12 Trmu Sptlc2 Tonsl Relb Slc61a1 Cdr2l Upf2 Emb Dennd4b Optn Zfp24 Ankrd13d Kat5 Vamp1 Vwa5b2 Kbtbd3 Fgf23 Eif3f Ift81 Wdr77 Fau
Mfsd6 Ensa Ephb3 Kifc3 St3gal3 Agap3 Vegfb Nr2e3 Cbln2 Prune2 Blmh Hexim2 Suds3 Ttll5 Ctif Prkn Hectd2 Ppm1a Grp Lifr Depdc5 Ppard Eml2 Dnajc6 Klhdc10
Cstb Me1 Myb Prkra Slc38a2 Hdhd2 Slc39a9 Utp3 Adam11 Ankrd9 Bex3 Zbtb4 Hcrtr1 Slc36a4 Ywhaq Abhd8 Lig3 Sec24a Fkbp4 Ssbp1 Tsen2 Nop53 Nrbp1 Snrnp35 Ablim1
Phf20 Med18 Rere Rbm38 Yars2 Klhl34 Acad9 Sfn Aard Ciao1 Gpr137 A1bg Apc2 Btd Hes3 Ndufb4 G6pc3 Slc27a4 Kcnj8 Polr3k Tspan17 Htra2 Gpaa1 Veph1 Sri
Plcxd2 Pank4 Pip5kl1 Pparg Tmem150c Tie1 Elovl6 Suox Syt13 Pam16 Pstk Cdan1 Myc Cdkn2b Mmaa Clasp1 Atp13a2 Aifm3 Whamm Hax1 Cdc7 Stat3 Tcea2 Tubd1 Pip4p1
Agrn Irx2 Aqp9 Laptm4a Stmn2 Ano10 Pgap4 Paqr7 Olfm1 Akap12 Ttc4 Exog Cdk5 Pals1 Bend6 Sec24b Szt2 Podxl2 Tspan6 Scnn1g Taf1d Yars1 Klc2 Nsun4 Dkk4
Ddx55 ZNF790 Hjurp Tmem145 Traf7 Slbp Ubr4 C15ORF27 Sprr1a Cd83 Fzd8 Crlf2 Lhx5 Usp8 Cdk2ap1 Wnt8b Mthfsd Arhgdig Akap8 Mapk13 Cog5 Kndc1 TAZ Nkrf C17ORF53
Fggy Srprb Dmxl1 Morf4l1 B4galt5 Nectin1 Vps18 Glrb Exosc4 Gbf1 Gjb6 Snap91 Mul1 Ints8 Adamtsl2 Kpna4 Rwdd2a Usp53 Pdk3 Srp19 Mif Traf5 Slc4a8 Nap1l3 C2ORF42

Gene list: subpallium
